epinephrine
Homo sapiens, DSigDB

Evidence: approved drug, ChEMBL activity

Targets (11):
- APEX1 (apurinic/apyrimidinic endodeoxyribonuclease 1): Potency 8912.5 nM; Potency 3548.1 nM; Potency 7943.3 nM
- DRD1 (dopamine receptor D1): Potency 2511.9 nM; Potency 163.6 nM
- HIF1A (hypoxia inducible factor 1 subunit alpha): Potency 1584.9 nM
- HSD17B10 (hydroxysteroid 17-beta dehydrogenase 10): Potency 794.3 nM
- KDM4E (lysine demethylase 4E): Potency 7079.5 nM
- MAPT (microtubule associated protein tau): Potency 14125.4 nM; Potency 7943.3 nM; Potency 12589.3 nM
- MTOR (mechanistic target of rapamycin kinase): Potency 26121.6 nM
- NFE2L2 (NFE2 like bZIP transcription factor 2): Potency 48557.7 nM
- POLK (DNA polymerase kappa): Potency 1995.3 nM; Potency 2667.9 nM; Potency 7079.5 nM
- RECQL (RecQ like helicase): Potency 17782.8 nM
- VDR (vitamin D receptor): Potency 31622.8 nM
